# positive regulation of epithelial tube formation

Organism: Gallus gallus
Source: Gene Ontology annotations
Aspect: biological process
Evidence codes: IEA electronic annotation

Any process that activates or increases the frequency, rate or extent of epithelial tube formation.

Genes annotated directly (3):
- PIK3CD (phosphatidylinositol-4,5-bisphosphate 3-kinase catalytic subunit delta): involved in, IEA
- EGF (epidermal growth factor): involved in, IEA
- MMRN2 (multimerin 2): involved in, IEA

Further genes annotated to more specific terms (3):
GATA3, GDNF, SIX5

Identifier: GO:1905278
Synonyms: up regulation of epithelial tube formation; up-regulation of epithelial tube formation; upregulation of epithelial tube formation
Parent terms: is a positive regulation of multicellular organismal process; is a regulation of epithelial tube formation; is a positive regulation of morphogenesis of an epithelium
Regulates: positively regulates epithelial tube formation
Child terms with annotated genes: positive regulation of ureteric bud formation (3)
